Organism: Homo sapiens
Source: Harmonizome dataset TISSUES Text-mining Tissue Protein Expression Evidence Scores
Set type: tissue
Association: protein-tissue associations from automated text-mining of biomedical literature
Measurement: association by text-mining

Genes (493):
CS, INS, PFKM, GNE, MSLNL, FBXO32, MSTN, MB, DNAH8, HK1, HADH, HK2, PYGB, PYGL, PYGM, DMD, SRCIN1, UCP3, MYOG, IGF1, KIN, RPS6KB1, ASPSCR1, MDH1, MDH2,
MYOD1, EIF4EBP1, GAA, AKT1, RPS6, MYH6, MTOR, IRS1, PPARGC1A, HADHA, OGDH, PIK3C2A, AK1, BMP2K, LPL, YIPF1, INSR, SLC16A4, TSPAN7, MYBPC1, SLC16A3, DYSF, MLX, ATP2A1, DVL1,
EEF2, TFAM, MYF6, ANO5, COX4I1, PPARG, TBC1D4, PAX7, CHRDL1, WT1, RING1, MYF5, CKM, CRP, LAX1, CAPN3, IL6, SGCA, MVB12B, ZFPM1, FOXO1, CA3, MYH2, FSTL3, MYH1,
NOTCH1, TRIM43, ATIC, MCM8, SOD2, WFIKKN2, PKLR, UCP2, UTRN, MYL2, ACACB, LDHA, PKM, RYR1, XG, TBC1D1, SLC2A1, HSPA4, CST7, GOT2, SLC25A4, MYL1, SHBG, NRF1, CAT,
NOS3, PTH, GUSB, CASQ1, FOXO3, TTN, LEP, UBE2K, GAPDH, MYRF, FKRP, DUX4L6, HBA2, CISD1, CD36, PIK3CB, CASQ2, MFN2, CRYAB, SLC27A1, ATP2A2, NRBP2, AKT2, MAP1LC3B, CAMP,
SELENON, MGAM, AR, NAA60, GPX1, VCP, ADGRV1, GCG, PRSS21, AMPD1, TRIM63, GPX5, PABPN1, GPX4, PPARA, DAG1, SOCS3, ALKBH1, IGFBP3, BNIP3, TFB2M, LIPE, EXT1, IGLV3-9, GYS1,
FST, RDH13, GOT1, COL5A1, SGCD, CAPN15, MIIP, ETV3, PROX2, TNF, TNNT2, FRMD6, LDHB, ABCC2, MBD3L2, SHD, FRG2, PRKAG3, VEGFA, ALB, DNAJC22, MRTFB, MTM1, LMNA, CARNS1,
CHKB, ADIPOR1, ARL2BP, IGLV6-57, CAST, UBE3B, ACE, CD68, AP2A2, PLIN1, ARIH2, LDHAL6A, SCARB2, GYG1, PRRC2A, KCNIP3, RRAD, PGM2L1, IGHMBP2, TPM2, STRADA, ELOVL6, PMP22, BMP2, FGF7,
SLC2A12, ACKR1, TPM1, FNDC5, FBXO40, STAT3, IGFBP4, H6PD, MFN1, SCARB1, IRS2, MYL6B, DUX4L8, SULT2A1, LIX1, CARS1, STK11, PTPN1, PLIN5, CAV3, NDUFB6, INHBC, MYH7, HSPD1, CKB,
CBY1, SMARCD2, NCAM1, WIZ, LATS2, ACTB, SPAG8, SMUG1, MIR107, VDR, UQCRB, FRG2B, CTSC, SNRNP27, SDHA, HIF1A, ACTG1, FUT2, REPS2, TAS1R1, CKMT2, SESN3, BGLAP, SIX1, CACNA1S,
GLB1, RCAN1, HMOX1, NUAK2, COX15, ADO, PLIN2, MIR133B, MKNK1, ACP3, NDUFS4, DNM1L, DNM2, ACVR2B, MYH13, WTIP, SLC27A4, SGCG, KAT2B, CLCN4, COQ9, FGGY, AGAP2, SRF, RPS6KA1,
ZNF484, SLN, SRPRA, SP9, SLC2A4, HSPA1A, HGS, DMRTA1, ADIPOR2, FRG1, NNMT, EEF2K, AGPAT2, PSMA6, UCP1, EMD, COX6C, CTSL, ATP1B2, PTK2, USP28, LDHC, JMJD1C, ZC3H12D, IL1B,
CCL2, COX11, DDIT4L, SRP72, ACTA1, TSPAN2, OSTN, LY86, SLC16A1, UQCRC1, HSPA8, RTN2, TNRC6A, ANO7L1, SPTB, COMP, JUN, SLC2A11, CTSD, COX6A1, SLC13A4, GSR, MEF2C, RRAGB, MRPL58,
ACADVL, MAS1, TFB1M, ZDHHC17, LEPR, RNASEH2A, NR3C1, TES, TGM4, PGM5, SKI, MMP2, CASP3, SLC2A5, CDKN1C, HDAC4, BDH1, BBS2, LARS1, NVL, HIP1R, NEB, ZNF675, PLN, TNNT1,
DPM1, FHL1, CHRND, SIRT1, LDB3, ALPG, ALPL, ALPP, TNS3, GPR83, NCS1, GPAA1, CYP4F22, CERS5, ATG12, LAMA2, PITX1, PRSS3, CHUK, RPP21, DOK7, SREBF1, SLC38A2, CHM, LCOR,
CKMT1A, RAB35, RNF11, EPO, PSME1, HYLS1, LDHAL6B, SESN1, CRYM, TTR, MIR181C, FBXO42, GDF2, MAVS, IGLL5, HOXD8, EIF4E, ABHD16A, CCN1, DDIT4, HOXC10, ATP5F1A, HDC, MPO, RNF25,
CERS1, PNPLA2, HBA1, TNC, MAP1S, ACRV1, MSTO1, ENO3, ATAD3C, GLUL, LOXL1, SIX3, SETX, CASK, TAC4, CEBPZ, NUTM1, AMIGO2, COL6A2, KCNK6, SP6, PTN, DNAJB6, RPGRIP1L, SCGB1D1,
COL6A3, MBD1, VIT, PERP, GLG1, RNF34, PCYT1A, LSS, GLO1, CAV2, APOA4, TFG, LPA, PRG4, DPT, NOCT, STIM1, TKT, ARPP21, FBL, VEGFB, EWSR1, COL6A1, DSPP, HSPA9,
CYCS, NGDN, NDUFA9, LY96, CKMT1B, CEBPD, FBLL1, ATG4B, RHO, HAS1, MT1H, PFKP, RUVBL2, KDR, RPS6KA5, FBXW2, DENR, WDR1, MAG, MT1F, NEDD4, ACADL, COX5B, PPARGC1B, SESN2,
PFKL, ATF4, CDC16, ODF1, MYH3, TPTE, ZDHHC23, ACAA2, APOA1, SIRT3, SLC5A11, HOXC4, ROCK1P1, HSD11B1, S100A4, AIRE, PDIA6, GABARAPL1

Set: quadriceps
The greater extensor muscle of the front of the thigh that is divided into four parts: rectus femoris, vastus intermedius, vastus lateralis, and vastus medialis. (BRENDA Tissue and Enzyme Source Ontology, BTO_0001149)
